Disease: Smith-Magenis syndrome
Species: Rattus norvegicus
Database: Rat Genome Database disease ontology annotations
Description: A chromosomal deletion syndrome that is characterized by mild-to-moderate infantile hypotonia, minor skeletal anomalies, prepubertal short stature, brachydactyly, ophthalmologic and otolaryngologic abnormalities, peripheral neuropathy, developmental delay, cognitive impairment, and behavioral abnormalities that has material basis in a 3.7-Mb interstitial deletion in chromosome 17p11.2 or sometimes by mutations in the RAI1 gene in the same region.
Identifier: DOID:0060768
Synonyms: 17p11.2 microdeletion syndrome; 17p11.2 Monosomy; Chromosome 17p11.2 Deletion Syndrome; SMCR; Smith-Magenis syndrome chromosome region; SMS
Parent terms: is a chromosomal deletion syndrome; is a Chronobiology Disorders; is a Multiple Abnormalities
Evidence codes: ISO sequence orthology; ISS sequence or structural similarity

Genes annotated directly (10):
- Cc2d1a (coiled-coil and C2 domain containing 1A): ISO from ClinVar PMID:25741868
- Gldc (glycine decarboxylase): ISO from ClinVar PMID:25741868
- Jakmip1 (janus kinase and microtubule interacting protein 1): ISO from ClinVar PMID:27799067
- Kdm5c (lysine demethylase 5C): ISO from ClinVar PMID:27799067
- Kmt2d (lysine methyltransferase 2D): ISO from ClinVar PMID:27799067
- Map2k2 (mitogen activated protein kinase kinase 2): ISO from ClinVar PMID:27799067
- Rai1 (retinoic acid induced 1): ISO from OMIM; ISO from ClinVar PMID:12652290; ISO from ClinVar PMID:12652298; 3 more
- Sms (spermine synthase): ISO from ClinVar PMID:25741868
- Tmem127 (transmembrane protein 127): ISO from ClinVar PMID:16266984
- Zeb2 (zinc finger E-box binding homeobox 2): ISO from ClinVar PMID:27799067
